Organism: Canis lupus familiaris
Source: Gene Ontology annotations
Aspect: cellular component
Evidence codes: IEA electronic annotation

Genes annotated directly (3):
- ATF2 (activating transcription factor 2): part of, IEA
- KANSL1L (KAT8 regulatory NSL complex subunit 1 like): part of, IEA
- KANSL1 (KAT8 regulatory NSL complex subunit 1): part of, IEA

Further genes annotated to more specific terms (32):
ACTBL2, ACTG1, ACTL6B, ACTL8, BRD8, DMAP1, EP400, EPC1, EPC2, HCFC1, ING3, KANSL2, KANSL3, KAT5, KAT8, MBTD1, MCRS1, MEAF6, MORF4L1, MORF4L2, MRGBP, MSL1, MSL2, MSL3, OGT,
PHF20, PHF20L1, RUVBL1, RUVBL2, TRRAP, VPS72, YEATS2

GO term: H4 histone acetyltransferase complex
A protein complex which is capable of H4 histone acetyltransferase activity.
Identifier: GO:1902562
Parent terms: is a histone acetyltransferase complex
Child terms with annotated genes: H4/H2A histone acetyltransferase complex (23); NSL complex (10); MSL complex (4)
